Organism: Homo sapiens
Source: Harmonizome dataset HPO Gene-Disease Associations
Set type: phenotype
Association: gene-phenotype associations by mapping disease genes to disease phenotypes
Measurement: association by data aggregation

Genes (22):
- DOK7 (docking protein 7)
- EZH2 (enhancer of zeste 2 polycomb repressive complex 2 subunit)
- FGFR1 (fibroblast growth factor receptor 1)
- FGFR2 (fibroblast growth factor receptor 2)
- HCCS (holocytochrome c synthase)
- HESX1 (HESX homeobox 1)
- HYLS1 (HYLS1 centriolar and ciliogenesis associated)
- L1CAM (L1 cell adhesion molecule)
- LHX3 (LIM homeobox 3)
- LHX4 (LIM homeobox 4)
- NSD1 (nuclear receptor binding SET domain protein 1)
- OTX2 (orthodenticle homeobox 2)
- PIGA (phosphatidylinositol glycan anchor biosynthesis class A)
- PIK3CA (phosphatidylinositol-4,5-bisphosphate 3-kinase catalytic subunit alpha)
- POU1F1 (POU class 1 homeobox 1)
- PROKR2 (prokineticin receptor 2)
- PROP1 (PROP paired-like homeobox 1)
- RAPSN (receptor associated protein of the synapse)
- RBM8A (RNA binding motif protein 8A)
- SOX2 (SRY-box transcription factor 2)
- SOX3 (SRY-box transcription factor 3)
- WNT3 (Wnt family member 3)

Gene list: abnormality of the septum pellucidum
An abnormality of the septum pellucidum, which is a thin, triangular, vertical membrane separating the lateral ventricles of the brain. (Human Phenotype Ontology, HP_0007375)
Link: http://compbio.charite.de/hpoweb/showterm?id=HP:0007375
